Organism: Homo sapiens
Source: ChEA3 tissue library, pancreas
Content: genes co-expressed with the factor in samples of this tissue

Co-expressed genes (300):
ACADSB RP11-308D16.2 C10orf71 DPY19L2P2 SLC47A2 MYO5BP3 ZNF493 USP17L7 C10orf105 GPR137C PHF2P2 ZNF80 AC105342.1 ADH4 NEDD4 MED9 ADGB VWA3B CYP11A1 CNGB1 RP11-646I6.3 RP11-10O17.1 GRAMD4P7 USP6 LRRC74B
GOLGA8R BCRP2 RP11-638I8.1 LPO USP17L2 TAF1L HERC2P4 ZNF638 ZNF429 EPS15P1 CFAP54 LRRC37A11P GPR26 FAM169BP AGBL1 LINC02898 GARRE1 TPTE2P2 CCDC27 ABCG4 AC008132.13 SPATA31A7 FAM27E3 RP11-641A6.5 CDH8
KIAA2012 C12orf60 AIRE LECT2 SBF1P1 RP5-1063M23.3 PRDM5 OTOG RP11-74M13.4 CAPS2 L2HGDH AC009299.4 GOLGA8F POM121L14P MTRFR REDIC1 FYB2 CT476828.20 SPATA31C1 TBC1D28 RP11-822E23.6 TUBB8 ACSBG1 ZNF200 ALG11
KCNT1 USP17L23 RP11-726G1.1 TBC1D29P LRTM2 DNM1P34 GADL1 HTRA4 RDH16 ZIC4 RP11-775L16.1 CMSS1 RP11-12A20.6 SUCLG2P4 LRRTM4 DNM1P51 LILRB5 KRT74 RGR COL20A1 CES3 FGF13 CTCFL ADAMTS17 SYNPO2L
FERRY3 ZC3H11D GOLGA2P11 CH507-254M2.6 POLR1HASP BCRP3 TBC1D3P2 SLC2A5 RP11-536C10.12 ANKLE1 KLHL33 ROCK1P1 HECW1 CCL16 KRT71 TTC34 LMAN1L SLC14A2 ERVW-1 CT476828.21 CT476828.5 RP11-432M8.5 REXO1L1P BX004987.1 DUX4L17
DUX4L34 DNAH11 DUX4L26 ADAMTS7P3 DLGAP2 RILPL2 PATE4 OTOA SPMIP8 FAM182B CYB5R5 RP3-359N14.1 CFAP92 ARHGAP28 NTRK3 ZAN SPATA31E1 MYO15A KIR3DX1 GOLGA6L22 KLRD1 DNAJB8 RP11-395L14.13 CLEC18A OR9G1
RP11-536C10.21 USP17L9P ACBD7 WTIP PRDM7 CCDC125 RP5-1000K24.2 SPATA31E2P WDR89 ACSM5P1 C4BPB SPATA31D4 OR5D15P GRIN2B ACTL7B ZNF675 TBC1D3P5 CYP4A22 FEM1AP3 SIGLEC8 SFTPB CNN2P7 NXNL2 AC008072.1 SLCO1A2
AIPL1 KLF8 ZNF670-ZNF695 TTC7B IGFL4 OR11A1 ST8SIA5 CYSLTR1 CACNB4 KCNIP3 DNAAF4 SHANK1 TOGARAM2 AKR1B15 SLC22A25 CYB5R4 SLC7A15P KLK2 NOBOX RP11-104C4.2 GTF2IP13 INO80C GRM6 METTL2B CTD-2501B8.1
KYNU RP11-402K9.1 SLC6A10P HTR3D PATE2 AL023806.1 SH2D6 DYNAP PLA2G2F ANKRD20A19P PPARGC1B OR10U1P CSPG4P12 FRMD1 FAM90A2P KNCN C1QTNF9 NEGR1 KHDC1 ABCA13 SLC1A6 AZGP1P1 GOLGA8K SLC22A20P BBS5
GRAMD4P1 TPH2 POU2AF1 RIMBP3 DUX4L16 CECR7 SRRM4 ABCB10P1 LELP1 MRPS5 APOL4 SNRPCP18 HLA-DQA1 ANKRD34A SPPL2C RP11-69H7.2 DMRTC2 SLC25A40 ZNF470 KCNE1 KCNV1 ANTXRL GLIPR1L2 RP11-9J18.1 ACSM2A
CETN1 GOLGA6L4 IL6RP1 AC005034.2 LPA CICP11 RP11-64C12.3 DUX4 RP13-580B18.2 PRAMEF18 ZNF519 GOLGA8DP FAM90A12 HLA-L CHP2 DUX4L19 KCNG4 TPCN2 TOR1AIP2 RP11-548K12.5 SHC4 KCNB1 DUX4L45 AMDHD1 POM121L3P
MOXD2P PRAMEF30P GAPDHP53 DDHD1 DUX4L46 REXO1L6P CCT6B SIGLEC21P RP11-554D14.1 PLA2G4D CKBP1 PPP1R26P3 STK33 ABCD1P2 CHRNA7 OR2W5 LINC00933 SMG1P7 GALR1 RP11-285M22.2 STAC2 ABCA6 ZNF674 RP11-455G16.1 HNRNPA1P54

Transcription factor: TBX4 (T-box transcription factor 4)
